Disease: Menke-Hennekam Syndrome 1
Species: Rattus norvegicus
Database: Rat Genome Database disease ontology annotations
Identifier: DOID:9008974
Synonyms: CREBBP-RELATED DISORDER; MKHK1
Parent terms: is a Menke-Hennekam Syndrome
Evidence codes: ISO sequence orthology

Genes annotated directly (1):
- Crebbp (CREB binding lysine acetyltransferase): ISO from OMIM; ISO from ClinVar PMID:11023789
